Organism: Homo sapiens
Source: miEAA, miRPathDB GO Biological process mature

microRNAs (3):
hsa-miR-221-3p hsa-miR-21-5p hsa-miR-17-3p

microRNA set: establishment of Sertoli cell barrier
